SG_4 iModulon
Bacillus subtilis 168, iModulonDB, dataset modulome

Category: Single Gene
Method: independent component analysis of an RNA expression compendium
Expression variance explained: 0.08%

Member genes:
- yczM (BSU_03788): unknown
- BSU_04849: ICEBs1 mobile element: hypothetical protein
- yphF (BSU_22810): unknown [Function unknown]
- BSU_31725: hypothetical protein
